Keratocystic Odontogenic Tumor
Homo sapiens, Enrichr library DisGeNET

Set type: genes associated with a disease
Resource: https://www.disgenet.org

Genes (11):
SOX2, MIR15A, BCL2, PTCH2, MIR16-1, PTCH1, TP53, MMP1, CALB2, SUFU, SHH
